Mesoderm
Homo sapiens, Enrichr library Jensen TISSUES

Set type: genes or proteins expressed in a tissue or cell type
Resource: http://tissues.jensenlab.org/

Genes (86):
MEF2A, EFNB2, HAND1, TBX20, GATA1, CDX2, LIF, FZD1, FGF8, SRF, GATA4, RUNX1, FOXD3, HOXD12, FGFR4, LBX1, HOXB6, HOXB1, FZD7, WNT5B, KDR, EFNB1, HAND2, ALDH1A2, ISL1,
EPHA1, PITX2, BMP5, WNT1, LHX1, CHRD, HOXC8, SOX17, LMX1A, HEY2, NKX2-5, FRZB, HOXB5, WNT3, GATA5, TCF21, EGR2, NOG, SEMA3A, SRY, HNF4A, CYP26A1, ACVR1B, HOXA7, MEF2C,
WNT2, LEFTY2, FGF3, WNT6, FOXH1, HOXB7, RBPJ, WNT11, LEFTY1, SIX1, LMO2, TBX1, TBX5, WNT3A, FOXA2, ETV2, TAL1, EPHA4, EOMES, CDX4, SMAD6, NKX3-2, FST, CRIPTO, AXIN2,
HOXB3, SFRP2, FGF4, TLX1, NKX2-6, NOTCH1, GATA2, MESP1, GATA6, HOXA5, NAT9
